NFX1 (nuclear transcription factor, X-box binding 1)
Homo sapiens, ChEA3, GTEx co-expression library

Content: the 300 genes whose expression follows the factor's most closely across GTEx samples

Co-expressed genes (300):
DDX46, INO80, SMG1, NOP14, RINT1, NAA25, ZW10, BMS1, ZNF16, ABCF1, NSUN2, ZNF324B, POLR3E, STX17, UTP15, MED14, SETD6, HECTD1, KRR1, CDK5RAP1, RFX7, FHIP1A, CUL4A, AKAP8, PSMD11,
CLPX, PSMD3, ABCA5, PALB2, PEX1, ZNF7, NGDN, DHX38, NOM1, GTF3C2, IDE, WDR43, AP4E1, WHAMM, MAPKAPK5, RIF1, CLIP1, GTF3C4, DCAF4, TGS1, KANSL2, RPA1, SRP68, ZNF543, ZSCAN25,
EIF3A, ZBTB43, NOC2L, FASTKD2, ABRAXAS2, WDR70, CDKAL1, ZNF256, KICS2, NUP153, CHERP, FOXJ3, WAPL, RIC1, ZNF778, THRAP3, L2HGDH, EIF4H, ZCCHC4, NOL11, PCF11, ATP6V0A2, EXOSC7, XRN1, TSR1,
EIF4G1, LTV1, ARID1B, DDI2, UBE4A, GTF3C3, TSTD2, ABCB7, USP19, MCM3AP, DDX54, LRRC47, PUS7, USP7, RORA, ZCCHC8, NOP9, WDR74, EEF2K, MIOS, GAPVD1, BARD1, ALKBH3, SEC24B, EIF2B5,
ZXDC, ZNF383, POLR2B, NAF1, RTCB, CNBP, POLE3, GCN1, TACC2, SUPT6H, ZNF317, SERBP1, RRN3, RRP15, TRAP1, PRAF2, CENPP, PTPN3, PREP, EIF3B, ZNF134, RMP64, MPHOSPH10, FBXO28, DDX19A,
GOLGA4, CEBPZ, DHX37, SMAD1, CASZ1, ANKHD1, AFG3L2, ZNF770, DHX29, ZNF530, PRDM15, SUPV3L1, AFG2B, GNAQ, SART3, UBE3A, KMT2C, RORC, NUFIP1, NACA, TRMT44, CNKSR1, GTF2IRD1, GCFC2, ZBTB24,
ZNF3, ZNF343, CSNK2A1, MCPH1, TAF4B, NAT10, KTN1-AS1, ZNF416, SHPRH, PYROXD1, RAD23B, MYH14, GNL2, TNKS2, LINC02541, NOL9, NEU3, KPNA6, LSG1, MGME1, CHD8, ZFYVE26, PLAA, EXOSC6, ZNF584,
RAD54L2, USP24, LARP4B, GPATCH1, GPATCH8, RPUSD4, DPH6, ATG2B, DCAF8, CDYL, INO80D, DDX31, UBAP2, MCRIP1, NUDT19, MKNK2, MAPK3, TOX4, MRPL9, IFNLR1, NUP133, ZNF507, GNA12, EIF4B, RRM1,
PARD3, CNOT2, CAPN7, MYBBP1A, BTAF1, PSMD7, ZNF791, CUL5, TRIT1, ATAD2B, WBP11, DIAPH1, TMEM184B, PSMC2, MED13, MIX23, RBM41, RPAP1, FYTTD1, RPUSD2, MRM3, TEX10, TMEM131, PUM1, ARFGAP2,
PPTC7, MMAA, QRICH1, LNPEP, PRPF6, TYW1, NAA35, ACVR2A, CLIP4, USO1, PA2G4, LRPPRC, YTHDC2, ASH1L-AS1, TFB2M, STARD3NL, NUP43, USF3, UBE3C, KDM3B, EXOSC2, ZBED11, TATDN1, DDX19B, PARG,
NAA50, OSBP, RABAC1, SCAF4, CYB5R1, BRD4, TCERG1, TGFBRAP1, LRIG2, DNAJC2, GEMIN5, SSRP1, PRPF40A, ZC3H12C, RSL1D1, AIMP2, PTCD1, ZNG1B, CAMK1, POM121, IFI27L2, ZNF587B, PROSER1, MYO18A, AIMP1,
TBCB, EIF3C, SNW1, GLUD1P3, MTREX, ANAPC1, NFIC, EFTUD2, DNAJC24, SF3B3, SDAD1, DHX36, TAF1, RPS6KB1, PRMT2, ZNF197, CBLL1, ZNF749, ECPAS, PPP4R3A, GPR157, RAB4B, EXOC8, LTN1, RCOR3
